# GO0010468 regulation of gene expression

Organism: Rattus norvegicus
Source: miEAA, miRWalk GO mature

microRNAs (13):
rno-let-7a-5p rno-miR-1-3p rno-miR-132-3p rno-miR-144-3p rno-miR-15b-5p rno-miR-16-5p rno-miR-182 rno-miR-18a-5p rno-miR-214-3p rno-miR-31a-5p rno-miR-34a-5p rno-miR-499-5p rno-miR-96-5p
